# GO0060770 negative regulation of epithelial cell proliferation involved in prostate gland development

Organism: Homo sapiens
Source: miEAA, miRWalk GO mature

microRNAs (31):
hsa-miR-106b-5p hsa-miR-1225-5p hsa-miR-1260b hsa-miR-130b-3p hsa-miR-135a-5p hsa-miR-135b-5p hsa-miR-148a-3p hsa-miR-155-5p hsa-miR-17-5p hsa-miR-181a-5p hsa-miR-185-5p hsa-miR-186-5p hsa-miR-190a-5p hsa-miR-192-5p hsa-miR-196a-5p hsa-miR-21-5p hsa-miR-210-3p hsa-miR-215-5p hsa-miR-218-5p hsa-miR-221-3p hsa-miR-222-3p hsa-miR-24-3p hsa-miR-27a-3p hsa-miR-296-5p hsa-miR-320a-3p
hsa-miR-335-5p hsa-miR-34a-5p hsa-miR-92a-3p hsa-miR-93-3p hsa-miR-93-5p hsa-miR-98-5p
